Organism: Homo sapiens
Source: Enrichr library Rummagene signatures
Set type: gene sets mined from supplementary tables of open-access papers
Resource: https://rummagene.com/

Labelled up (206):
CYBA, RNF41, PLCH1, ZDHHC23, EIF2B3, CZIB, HLA-DRB1, STAT4, NLRP1, CRABP1, IPO4, TMEM9, NDUFS2, EARS2, IFITM1, ELN, TGFBI, MTHFD2, KIAA0040, NT5DC1, ETV5, TBC1D15, PYCR2, SPOP, MIDN,
HNRNPU, COX8A, DIP2B, CEP250, RPN1, HLA-DRB4, RAPGEF2, NDUFB5, MDH2, NSUN3, GATD3, APOBEC3H, ANKHD1, HMGB2, SCARB1, SRPK1, ZNF367, CPEB4, TMED9, GMPPA, SLC22A17, TOMM40L, IFITM3, WWP1, AHCYL1,
CCL5, SIL1, PIGS, DDX23, HSPA9, CKMT1B, DAP3, FAHD2A, SESN2, FOS, PXK, RCHY1, ATF4, WAPL, CHST5, PLSCR1, ATP1A1, BSCL2, OXA1L, UFM1, P4HB, PDIA3, SAT2, CD74, FAHD2B,
URM1, TFPI2, IFITM2, TAF1D, DPAGT1, TMEM116, PPP1R15A, MARS1, PA2G4, DELE1, ACO2, HDLBP, RPL18A, MT1X, HLA-DRB5, SNW1, TRIM38, LONP1, PCMTD1, AAAS, IST1, NRSN2, RUVBL1, HSP90B1, ATXN7L3B,
NUAK2, COG6, PMAIP1, POLR3H, ATP5F1B, SLC25A11, TRMT61A, HSP90B2P, PRMT1, SLC35A4, GPR160, WDR24, CLPTM1, HLA-DRB3, CNDP2, CHAF1A, SMYD5, MAD2L1, LETMD1, ANKHD1-EIF4EBP3, PPIB, ILF2, COPZ1, BLCAP, CHST6,
FLOT1, MRPL15, CLOCK, ZNF385A, AATF, LRR1, SDAD1, TYMP, NDRG2, NQO2, MAEA, ARF1, GLRX, PRIM1, AZIN1, TMEM8B, IVNS1ABP, COPE, RHOT2, UPP1, NDEL1, MRRF, ECSIT, KANSL1, CS,
OCIAD1, AKAP6, ATP5F1A, TRIM2, LIMS1, ALDOA, RABGGTA, NDUFV1, ANKRA2, KAT5, APOBEC3G, SLC25A5, FBXO42, MAGED1, APOBEC3B, SEC13, WBP1, KANSL3, APOBEC3F, APOBEC3D, VAMP4, SELENBP1, HSPA5, AARS1, SELENOS,
IFIT2, METTL17, MT2A, ALAS1, PDE4DIP, ELMO1, HAX1, WIPI1, DPM2, IFRD1, CMTR1, NFX1, SEC61A1, DGLUCY, CEBPG, SSR3, CKMT1A, CCDC124, MRPS18A, ZBED5, MAGOH, TNIK, ACSL4, PEX12, HSPBP1,
NME1, COL6A3, CEP41, RBCK1, ATP5MC2, STRADA

Gene set: PMC8519939-41525 2021 248 MOESM5 ESM.xlsx-CAMP UP V1 UP-Ensemble Gene ID
Study: PMC8519939
